# lymphocyte activation

Organism: Homo sapiens
Source: Gene Ontology annotations
Aspect: biological process
Further genes annotated only to more specific terms: 395
Evidence codes: IBA biological aspect of ancestor; IEA electronic annotation; IMP mutant phenotype

A change in morphology and behavior of a lymphocyte resulting from exposure to a specific antigen, mitogen, cytokine, chemokine, cellular ligand, or soluble factor.

Genes annotated directly (4):
- LAX1 (lymphocyte transmembrane adaptor 1): involved in, IBA
- CD86 (CD86 molecule): involved in, IEA
- SLAMF1 (signaling lymphocytic activation molecule family member 1): involved in, IEA
- SLC39A6 (solute carrier family 39 member 6): involved in, IMP PMID:30552163

Identifier: GO:0046649
Parent terms: is a leukocyte activation
Child terms with annotated genes: establishment of lymphocyte polarity (7); immunological synapse formation (6); lymphocyte activation involved in immune response (124); lymphocyte differentiation (215); natural killer cell activation (56); T cell activation (263); B cell activation (154); lymphocyte proliferation (43)
